# nucleoside phosphotransferase activity

Organism: Canis lupus familiaris
Source: Gene Ontology annotations
Aspect: molecular function
Evidence codes: IBA biological aspect of ancestor; IEA electronic annotation

Catalysis of the reaction: a nucleotide + a 2'-deoxynucleoside = a nucleoside + a 2'-deoxynucleoside 5'-monophosphate.

Genes annotated directly (2):
- LOC106559724 (cytosolic purine 5'-nucleotidase-like): enables, IBA
- NT5C2 (5'-nucleotidase, cytosolic II): enables, IEA

Identifier: GO:0050146
Parent terms: is a phosphotransferase activity, alcohol group as acceptor; is a nucleobase-containing compound kinase activity
